GO term: negative regulation of coagulation
Species: Macaca mulatta
Database: Gene Ontology annotations
Description: Any process that stops, prevents, or reduces the frequency, rate or extent of coagulation.
Identifier: GO:0050819
Synonyms: down regulation of coagulation; down-regulation of coagulation; downregulation of coagulation; negative regulation of clotting
Parent terms: is a regulation of coagulation; is a negative regulation of multicellular organismal process
Regulates: negatively regulates coagulation
Child terms with annotated genes: negative regulation of blood coagulation (34)
Aspect: biological process
Evidence codes: IBA biological aspect of ancestor; IEA electronic annotation; ISS sequence or structural similarity

Genes annotated directly (6):
- ANXA5 (annexin A5): involved in, IEA
- PROS1 (protein S): involved in, IBA
- PROCR (protein C receptor): involved in, IBA; IEA
- THBD (thrombomodulin): involved in, IEA
- HS3ST5 (heparan sulfate-glucosamine 3-sulfotransferase 5): involved in, IEA
- PROC (protein C, inactivator of coagulation factors Va and VIIIa): involved in, IEA; ISS

Further genes annotated to more specific terms (32):
- F11 (coagulation factor XI)
- ADTRP (androgen dependent TFPI regulating protein)
- C1QTNF1 (C1q and TNF related 1)
- APOE (apolipoprotein E)
- SH2B3 (SH2B adaptor protein 3)
- PRKCD (protein kinase C delta)
- PLG (plasminogen)
- KNG1 (kininogen 1)
- PDGFB (platelet derived growth factor subunit B)
- PRKG1 (protein kinase cGMP-dependent 1)
- FGB (fibrinogen beta chain)
- VTN (vitronectin)
- APOH (apolipoprotein H)
- ALOX12 (arachidonate 12-lipoxygenase, 12S type)
- FGG (fibrinogen gamma chain)
- PLAU (plasminogen activator, urokinase)
- FGA (fibrinogen alpha chain)
- SERPINE2 (serpin family E member 2)
- PDGFA (platelet derived growth factor subunit A)
- MPIG6B (megakaryocyte and platelet inhibitory receptor G6b)
- TMX1 (thioredoxin related transmembrane protein 1)
- PDGFRA (platelet derived growth factor receptor alpha)
- TFPI (tissue factor pathway inhibitor)
- ZC3H13 (zinc finger CCCH-type containing 13)
- KLKB1 (kallikrein B1)
- PF4 (platelet factor 4)
- ADAMTS18 (ADAM metallopeptidase with thrombospondin type 1 motif 18)
- SERPINE1 (serpin family E member 1)
- CD9 (CD9 molecule)
- F2 (coagulation factor II, thrombin)
- CPB2 (carboxypeptidase B2)
- F12 (coagulation factor XII)
